GOBP_POSITIVE_REGULATION_OF_MUSCLE_CELL_APOPTOTIC_PROCESS
Homo sapiens, MSigDB 2026.2.Hs, GO biological process

positive regulation of muscle cell apoptotic process

Exact source: GO:0010661

Members (32):
BNIP3, CAPN2, MIR34A, MIR195, IL12B, SMAD4, E2F3, FOXO1, MIR16-1, CAMK2D, MIR17, CAMK2A, PDCD4, STUB1, BAG1, SOD2, CDKN2A, IFNG, PTPN1, MIR24-1, MIR1-1, MIR320A, LTK, ADRB1, PPARG,
IL12A, ADCY10, MIR28, MFN2, ADRB2, MIR140, POU4F2
